# Aggressive Non-Hodgkin Lymphoma

Organism: Homo sapiens
Source: DisGeNET, all sources
Class: Neoplastic Process

Score below 0.1, mostly text-mined (57):
- BCL2 (BCL2 apoptosis regulator)
- MYC (MYC proto-oncogene, bHLH transcription factor)
- SMUG1 (single-strand-selective monofunctional uracil-DNA glycosylase 1)
- BCL6 (BCL6 transcription repressor)
- ALK (ALK receptor tyrosine kinase)
- CD19 (CD19 molecule)
- CD44 (CD44 molecule (IN blood group))
- IL10 (interleukin 10)
- TP53 (tumor protein p53)
- CD274 (CD274 molecule)
- ATM (ATM serine/threonine kinase)
- PRDM1 (PR/SET domain 1)
- BTK (Bruton tyrosine kinase)
- MS4A1 (membrane spanning 4-domains A1)
- TNFRSF8 (TNF receptor superfamily member 8)
- CDKN2A (cyclin dependent kinase inhibitor 2A)
- CEL (carboxyl ester lipase)
- CYLD (CYLD lysine 63 deubiquitinase)
- DDIT3 (DNA damage inducible transcript 3)
- FH (fumarate hydratase)
- HK2 (hexokinase 2)
- HMGB1 (high mobility group box 1)
- NR4A1 (nuclear receptor subfamily 4 group A member 1)
- LIG4 (DNA ligase 4)
- NOS1 (nitric oxide synthase 1)
- NOS2 (nitric oxide synthase 2)
- NPM1 (nucleophosmin 1)
- P2RX1 (purinergic receptor P2X 1)
- P2RX3 (purinergic receptor P2X 3)
- P2RX4 (purinergic receptor P2X 4)
- P2RX5 (purinergic receptor P2X 5)
- P2RX7 (purinergic receptor P2X 7)
- P2RY1 (purinergic receptor P2Y1)
- P2RY2 (purinergic receptor P2Y2)
- PDCD1 (programmed cell death 1)
- AURKA (aurora kinase A)
- EPM2A (EPM2A glucan phosphatase, laforin)
- P2RX6 (purinergic receptor P2X 6)
- PDLIM7 (PDZ and LIM domain 7)
- ESPL1 (extra spindle pole bodies like 1, separase)
- CASP8AP2 (caspase 8 associated protein 2)
- HMGB1P5 (high mobility group box 1 pseudogene 5)
- RAD51AP1 (RAD51 associated protein 1)
- CTCF (CCCTC-binding factor)
- SLC27A5 (solute carrier family 27 member 5)
- P2RX2 (purinergic receptor P2X 2)
- ACSBG1 (acyl-CoA synthetase bubblegum family member 1)
- IGHV3-48 (immunoglobulin heavy variable 3-48)
- KRT20 (keratin 20)
- PPP1R9A (protein phosphatase 1 regulatory subunit 9A)
- RHOJ (ras homolog family member J)
- RAPH1 (Ras association (RalGDS/AF-6) and pleckstrin homology domains 1)
- PARP9 (poly(ADP-ribose) polymerase family member 9)
- SAMD14 (sterile alpha motif domain containing 14)
- CLEC4D (C-type lectin domain family 4 member D)
- MIR17HG (miR-17-92a-1 cluster host gene)
- P2RX5-TAX1BP3 (P2RX5-TAX1BP3 readthrough (NMD candidate))

UMLS: C1332225
